# Znf513 (zinc finger protein 513)

Organism: Mus musculus
Source: TFLink, small-scale evidence

Targets (4):
- Rbp3 (retinol binding protein 3, interstitial): inferred by curator [TRRUST]; PMID 20797688, 29087512
- Sp4 (trans-acting transcription factor 4): inferred by curator [TRRUST]; PMID 20797688, 29087512
- Arr3 (arrestin 3, retinal): inferred by curator [TRRUST]; PMID 20797688, 29087512
- Pax6 (paired box 6): inferred by curator [TRRUST]; PMID 20797688, 29087512
